Gene set: Primary somatosensory area, trunk
Species: Mus musculus (genes given as human orthologs)
Database: Harmonizome dataset Allen Brain Atlas Adult Mouse Brain Tissue Gene Expression Profiles
Set type: tissue
Association: gene-tissue associations by differential expression of gene across tissues
Measurement: gene expression by in situ hybridization

High expression (459):
GASK1B OIP5 OR52H1 GPA33 OR13C8 ATP6V1G2 RFTN2 ACTR1B QTMAN CLRN1 ANKRD22 PACSIN1 INIP OR1S1 HPGD MRGPRX4 CPLANE2 HOXD12 NCF2 SNAP25 MSH5 TAS2R16 IL17RA DUSP3 ULBP1
FOXA3 PAF1 ZNF382 MAD2L2 DHRS7C PLEKHA4 RPF2 MYL2 MSRB1 PGK2 CD207 OR10J5 ERCC6L2 USP44 KCNK6 MDH1 SPRYD7 PCDHB4 DDX19A PPME1 CYFIP2 PPM1L HOXD13 EIF4EBP1 DPPA2
LMTK2 CDH12 ARL6IP5 CHRM3 MFAP5 NTN4 LZIC BRSK2 MTFR1L DHPS DCBLD2 ABCD2 UNC50 ZNF281 LRRC26 KATNAL1 CACNG2 LOC101928761 ANK3 KIF20A RAB17 C11orf68 WDR5 PLD4 SEMA3G
PPP1R37 TBC1D30 POLI LY6E HOXC12 GK ITGB3 C2orf80 TREML2 OCSTAMP DPP8 PIGW C1R RPAP3 STEEP1 ADAM18 POP1 NOC4L ADRB1 CDC27 DLG1 DIAPH3 PRICKLE1 HPS6 S1PR4
NEK6 GPR34 CCDC121 SYTL2 MAST3 ZBTB45 NUDT3 DHX16 PTK2 BANP DNAJB5 KRT77 STARD8 ZNF22 ADAM20 SMTNL1 PIN1 KRT12 WNT10A AMDHD1 CLDN19 TMPRSS11E FAM20A TRIM65 LRP1
DMTN VTI1A TRIM54 RAB6A RNF214 NMD3 R3HDM2 SH3BP2 NETO2 RGR HHIPL1 MELK OBP2B PRICKLE2 LDHA SEC13 PIP5K1C PRRG3 TTC23 GSC2 CLDN23 IMMP2L MYLK3 UTP25 MLIP
NOP2 AP4S1 PDE8B SAFB SEPTIN1 RGS4 JDP2 POMGNT1 WHR1 LPAR5 FBXW7 OPN1SW DYNC2I1 CHMP7 CLBA1 ZNF180 OPCML OR10S1 FADD EGLN1 LOC100129924 SETD3 ZDHHC8 BRSK1 IFT70B
TFAM FMR1 ACAD10 TERB1 GIPC1 STX1A ALDH3A2 HIPK4 PROCR ZBED3 NME7 MRPS16 EID2 HECW2 CCDC166 ZPBP SORL1 CECR2 CLEC18B CCAR2 MNX1 IQGAP3 NUDT17 BLVRB KDM2A
CILK1 GAPVD1 NAPA RAPGEF1 PANK1 LTB CAMTA2 PIN4 ABHD14A NLN OR13D1 C8G SPIN4 DENND5B SLC25A53 ARHGAP45 CBX6 TMEM14A TLX3 DHH CATSPERZ TPR NSD1 CDPF1 DCAF6
COQ9 KLHDC1 MBOAT2 C7orf25 E2F8 CCDC9 CCDC154 R3HDM1 FLVCR1 GBA2 TET3 NR4A1 PDSS1 FERRY3 MLLT3 TTLL11 TMEM42 WNT9A ID2 RAPH1 BOLA1 ACSS1 AFAP1L1 DCLK1 LRRC4C
ZYG11A KLHL28 NDUFAF3 GNRHR ANGEL1 CTU1 KCNQ5 ATP2B2 VPS50 ARCN1 TAF5L G2E3 CUEDC1 CDK9 MIMS2 MOS SUMO2 TRIM27 IGFBP4 MPHOSPH6 AKR1C4 TSGA10IP AGXT RETREG2 TAPT1
ANXA11 ANTXRL KCNB1 EFNA5 UBE2G1 HPGDS PAK5 DACT2 PREX1 ELP4 MRPL48 ABCB6 ATG4C CEBPD CUX2 UBE2B PDZRN3 IGFBP6 EPHX4 LACTB2 ASF1A TAGAP CAMK1G SLC46A1 ANXA10
LARGE1 NOL4 CCIN WDR62 FOXO3 RHOBTB2 SPAG5 SMAP1 BRINP1 RALY JAGN1 ABHD15 JSRP1 SDHC TSPAN5 CD34 FHOD3 DCTN6 DCAF5 TBC1D20 CLEC4F ORMDL2 SQOR MMGT1 INPP5D
CCL21 FLOT1 LGALSL GLT8D2 TMEM215 CDC26 ST6GALNAC6 MRPL53 DYNLT5 OR2C1 ZCWPW2 POLR2G NCAPG PTPN2 CFAP91 HOXC9 VPS8 LSM6 KIAA1549L STARD3 CSNK2A1 GIMAP6 EPOP BORCS6 RANBP9
RILPL2 LRRC57 ARHGAP30 IBSP ACAP1 SLC50A1 KRT80 LARP4B CASZ1 PDCD10 HAAO WDR45B IL18 TRAPPC6A SATB2 ACER1 RBBP4 FAM133B PNLIPRP2 TICAM2 TMEM151A ORC6 GCA GATD1 BMP1
NMRK2 WDR82 TTC7A FPGT ZNF76 TNPO2 RPP25 ADAM33 ARPP19 ACVR1C MTPN CSRNP3 LNPK NSG2 GATAD2B ZDHHC16 FGA LIN7B OLFM2 HSD17B4 TSPAN11 SRPK2 NDFIP2 DSN1 NECTIN3
LAMP5 RBSN TRA2A HMX2 TCHHL1 PITX3 MYL4 RGMB GABRG2 SCGB1A1 CNEP1R1 PSMB3 KCNH3 SPRED1 SUSD4 IRF2 BTBD8 SNX12 SPIRE1 INTS15 CCNT1 PGS1 RORB CRYBB1 WDR83
TAS2R13 TIMMDC1 TRUB2 CAMKK2 MAN1A2 OSGEP ATG9A MATR3 PDK1 BSN WASHC5 BTBD10 SINHCAF APIP GIT1 CHMP4C NDRG3 PIP4K2A B3GNT7 SETD2 IL17A LIMD2 CYRIB MICAL1 TMEM132D
MED17 MED14 TSPYL1 KPNA6 CALHM2 OR2B11 PADI3 ZGPAT ROBO3

Low expression (642):
OR10A2, ZNF618, CYP2E1, FIGNL1, HOPX, ABCA12, GPR62, BPIFA1, MAGEB1, DDX3Y, CD44, ZNF518A, VSTM4, AMDHD2, CABP2, CLHC1, C1orf53, SLC22A2, ARPC2, SLC8B1, EXOSC1, LRRC72, FCGRT, KDELR2, AQP7,
MEP1B, BTBD16, HDAC10, CLDND2, PCDHB1, SUV39H2, ATF3, CA13, PLAC8, TAS2R7, SNX22, FBXL21P, CHRNB1, ERP27, RFTN1, GPN3, VPS35L, FFAR2, GEMIN4, CASP8AP2, ELMO3, RINL, ABCG8, A2M, SELENOV,
YTHDF2, TXNIP, AKR1D1, C4orf51, DNAJC5G, CCDC177, LOC730159, DNAH7, EFL1, NUBPL, IL5RA, C1QL2, OR4M1, HLA-DQA1, CHIA, KCTD19, RMDN2, TIMP3, VPS4A, CLEC1A, ENTPD2, MGMT, SLC13A3, HOXB13, VSX2,
KLK3, METTL21A, SLC45A2, SVOPL, PCSK6, FMN1, CD300LG, ABCA9, GLUD1, ELMO1, LYPD3, DOK2, MACROD1, GNPDA2, GMPS, SALL3, FOXA1, SLC16A3, ATP11A, IL17RB, CD69, SCAND1, KLKB1, CRYBG3, ODAPH,
IL13RA2, SLC9B1, TSPEAR, GFRA1, PBLD, SSBP1, CST7, PLA1A, GRB10, CDC42BPG, CCT4, POLD2, FAM174C, PALB2, FOXF1, TCF7L2, ITGB2, PGAP1, USP53, TINAG, OR4C3, RPL28, SPOCK2, OR2V2, KLHL25,
ENOX2, SNX20, SLAMF7, DLK1, ZFYVE21, IGSF1, LGALS8, GK2, MYLK, CNN1, HTR2C, HOXA4, SLC6A11, IGDCC4, FADS1, GALNT17, SNED1, CCDC6, ADCY5, HAT1, B4GALT4, DNAJC19, AQP4, CLN3, RAB34,
RTEL1, GNG11, ME1, ISOC1, SLC6A4, UBD, NPR1, ASB15, ERMP1, RCBTB2, TAS2R10, TULP4, DDX3X, ATP1A2, SLC39A12, FTH1, CCDC106, NFYC, GHDC, TMEM171, C16orf95, SRPRA, RPGRIP1L, SLC16A10, PLCD1,
ARL2, ERCC4, TCEA3, EPCIP, CARHSP1, MMP9, ODAD1, SEMA3D, SGPP1, ANKRD29, CACFD1, RADIL, EMC9, LIMK2, GCH1, CCL1, PPP1R13B, BEX3, NBR1, SLC6A16, P2RY14, EBF3, GAL, MITF, AQP9,
ZBTB20, PLD2, TIMP1, RASSF2, SCARB1, LRIG1, YWHAQ, STAB1, LVRN, TMEM247, QKI, ZNF267, ZNG1A, MASP2, ZPR1, UBALD1, SLC22A24, RTL4, DNAI7, ATOH1, DBI, CA14, CAPS2, COL5A2, IGF2,
SHCBP1L, EXO5, LHX5, ATP2C2, CDS2, PRSS37, FOXA2, ACCS, GFAP, CD200R1, WSB1, CNN3, NTS, WDR1, RYR3, FASTK, MAPKAP1, CDH16, TNK1, ARHGAP6, LRSAM1, RNF151, STX18, MORC4, DIS3L,
ICAM1, GLB1L3, DES, LATS1, IL21, FGFR1, WFDC5, CLDN22, ARMC2, STEAP3, GSX2, MLC1, ERMAP, GLIS1, NRG4, UNC45B, VIT, NCAM1, ADAM28, PLK3, N4BP2, CDKL4, EXD1, KCNH8, EDDM3B,
NAGLU, RGS3, NOC3L, PAG1, MAPK3, GADD45G, FAM120A, RPN2, FMO5, P2RY2, ESPL1, GPR156, ABCC6, EML6, MATCAP1, TEK, PLIN2, LY6G5C, FBXL13, DCN, NACA, CANX, FZD8, MIMS1, TOP1MT,
GPR37, SLC16A9, ZMPSTE24, SULT1C3, CCL19, ARMH3, CLDN7, ALDOC, ITGB6, WFDC8, PLXDC2, TEKT1, SLC6A14, MSL1, LHFPL3, WDR6, IP6K2, LYSMD3, MOGAT1, RBM47, CNMD, INCENP, TMPRSS11A, ATP6AP2, TRAPPC5,
COL9A3, FASTKD2, CALB2, UAP1L1, TRAP1, SEBOX, GPRC5B, TSPAN4, PELO, DAP, SPRR1A, RLIG1, CAPZA3, SLC34A1, PDXK, ADAMTS16, PTPMT1, AMY2B, RNASET2, NLRC5, RRAGA, C19orf81, C10orf62, SPO11, TTN,
PBX3, DPYSL3, PRR18, HS6ST2, SPEM2, AKNA, COLEC10, TBC1D25, ELOF1, PKP3, TLR2, S100A16, MAP3K1, CBLN3, HGH1, SHISAL1, ANO6, IL17RC, MTSS1, MYO15A, CMBL, IDNK, CLDN2, PEX14, MOSPD1,
CYP1B1, CERS3, SLC18A1, FFAR3, SMS, SOS2, SCAPER, ARID1A, STK32A, TAS2R42, STX16, MKRN2OS, TMEM63A, C5, NOTCH2, EIF3F, UTP6, SLC6A12, RBM4, AAMP, NR1H4, TNFRSF21, IKZF1, COL6A6, SYK,
MMD2, RNF223, WTIP, ABCB11, P2RY10, TMEM229A, GATA1, MVK, PCBP3, POLR2M, NECAB2, GTF3C1, WSCD1, LSM12, TUBD1, SFN, SEMA6D, BCAR1, FRMD4B, SERPINH1, CMTM5, IRF1, GPR108, CRB1, PCF11,
PKIA, CDC25C, MCM8, DYNC1I1, SLC17A6, HEATR5B, VAT1L, DPP6, JKAMP, ENPP4, CMTM8, FLNA, VIM, DLL1, NDRG1, COL9A1, COPB2, SMARCA2, SDC4, NGDN, FBXW10, BAIAP3, NR0B2, LRBA, LRRC8A,
MATN3, CATSPER3, SHD, DNAJC9, FHL1, MAGED2, TTC9C, SLCO1A2, TAPBP, NOTCH3, MT-ND3, S100PBP, FGD5, IRF7, TIMCC, PHACTR2, VTA1, ENTREP1, EDEM1, CDH2, LOC101929327, E2F4, PIGP, CP, CD81,
UCKL1, CASKIN2, GPR171, GALM, ALKBH3, GABARAP, PPM1D, SLC6A13, GPR137, TMEM176A, KHK, TMEM184B, RPS12, INPP4B, MICU2, GALNT1, PLEKHA3, GFUS, DNAJC1, MS4A3, TP53BP2, B3GNT8, LRRC66, GSDME, VAMP3,
BTNL9, SLC22A12, NRSN2, CLU, SLC4A5, NUDT21, ARHGAP17, MDC1, AARSD1, AQP5, BICC1, ITGA2, PAK2, UBE2L3, PTPN13, PPP2R2B, AUNIP, CHID1, CHEK2, EFCAB7, PTRHD1, CTSV, ZCCHC12, TANC1, TRIM6,
NKAIN4, MCM2, EHD4, FOLR2, RHOF, PRMT6, MC4R, VPS13C, RET, DAAM2, HYLS1, CFAP161, MAP2K3, ECH1, IL10RA, COPE, SPINT2, SORBS3, SLC51A, HDAC11, ANKRD1, NDRG2, SIGIRR, XIRP1, NIT2,
CALR3, ARL6IP1, NDUFV3, ADGRG7, CEP295, AHCY, STAT3, FSTL1, CST3, PARD6G, MBP, ZNF205, FREY1, SH3BGRL, PLPP5, PHKB, TNNI3, AMPD3, CACHD1, SOX11, BGN, ABCD4, NDUFB4, TRIM24, BPI,
SSC4D, ITPK1, MKNK1, UMPS, MED8, CAPSL, MEOX2, NUP98, COL16A1, SLC5A3, POLR3E, EBPL, RFK, DKK4, MED19, AMIGO2, PHGDH, ARRDC3, SHKBP1, DLX2, MYC, AIF1L, CRTAP, CAPN13, APOE,
PLA2G4A, PNRC1, PRKN, SEC61G, TMOD3, CNGA4, FASTKD5, ISG15, PLEKHN1, NR2E3, PDGFRB, NMUR2, RCN2, RPL23, PI4K2B, ARHGEF10, SNTA1, STK4, OR1D2, CHD7, ERP29, SPTY2D1, ADISSP, TPPP3, AGAP1,
VAC14, LILRB4, TGFB3, NCR1, TSPAN6, PRR5L, JMJD8, CD74, MOB3A, MTCL3, CXCR2, FGD6, DPPA4, SELENOP, TMEM35A, CEP295NL, TAF6
